# anencephaly

Organism: Xenopus tropicalis
Source: Alliance of Genome Resources disease annotations
Evidence codes: IEA electronic annotation

A congenital nervous system abnormality characterized by failure of the anterior neuropore to close resulting in partial or complete absence of the cranial vault accompanied by absence of overlying tissues, including the brain and cerebral hemispheres, skull and scalp.

Associated genes (7):
- mtrr (5-methyltetrahydrofolate-homocysteine methyltransferase reductase): implicated via orthology, IEA based on MTRR (Hsa)
- trim36 (tripartite motif containing 36): implicated via orthology, IEA based on TRIM36 (Hsa)
- lmo4 (LIM domain only 4, gene 1): implicated via orthology, IEA based on Lmo4 (Mmu)
- efna5 (ephrin A5): implicated via orthology, IEA based on Efna5 (Mmu)
- rpgrip1l (RPGRIP1-like): implicated via orthology, IEA based on RPGRIP1L (Hsa)
- cecr2 (CECR2, histone acetyl-lysine reader): implicated via orthology, IEA based on Cecr2 (Mmu)
- nuak2 (NUAK family, SNF1-like kinase, 2): implicated via orthology, IEA based on NUAK2 (Hsa)

Further genes annotated to more specific terms (4):
- cep55 (centrosomal protein 55kDa)
- flvcr2 (FLVCR choline and putative heme transporter 2)
- slc7a1 (solute carrier family 7 (cationic amino acid transporter, y+ system), member 1)
- slc7a3 (solute carrier family 7 member 3)

Identifier: DOID:0060668
Synonyms: anencephalia; anencephalias; anencephalus; ANPH; aprosencephalies; Aprosencephaly
Parent terms: is a neural tube defect; is a congenital nervous system abnormality; is a Abnormalities, Severe Teratoid
Child terms with annotated genes: hydranencephaly (4)
